MFAP3
Homo sapiens, miEAA, NPInter mature

microRNAs (34):
hsa-miR-1255a, hsa-miR-1255b-5p, hsa-miR-1257, hsa-miR-126-3p, hsa-miR-130a-3p, hsa-miR-136-3p, hsa-miR-143-3p, hsa-miR-145-3p, hsa-miR-223-3p, hsa-miR-29a-3p, hsa-miR-29b-2-5p, hsa-miR-29c-3p, hsa-miR-3074-3p, hsa-miR-30a-3p, hsa-miR-30b-3p, hsa-miR-30c-1-3p, hsa-miR-30e-3p, hsa-miR-3125, hsa-miR-3188, hsa-miR-329-3p, hsa-miR-33a-3p, hsa-miR-362-3p, hsa-miR-379-3p, hsa-miR-380-3p, hsa-miR-411-3p,
hsa-miR-4282, hsa-miR-4770, hsa-miR-524-3p, hsa-miR-563, hsa-miR-581, hsa-miR-582-3p, hsa-miR-6088, hsa-miR-767-3p, hsa-miR-802
